Organism: Homo sapiens
Source: miEAA, miRTarBase mature

microRNAs (21):
- hsa-let-7a-5p
- hsa-let-7b-5p
- hsa-miR-1199-3p
- hsa-miR-1268a
- hsa-miR-1268b
- hsa-miR-139-5p
- hsa-miR-143-3p
- hsa-miR-181a-5p
- hsa-miR-181d-5p
- hsa-miR-1908-3p
- hsa-miR-4292
- hsa-miR-4467
- hsa-miR-4632-3p
- hsa-miR-541-3p
- hsa-miR-585-3p
- hsa-miR-615-3p
- hsa-miR-654-5p
- hsa-miR-663a
- hsa-miR-6770-3p
- hsa-miR-6786-5p
- hsa-miR-6791-5p

microRNA set: HRAS
